GO term: adenosine deaminase activity
Species: Aspergillus nidulans FGSC A4
Database: Gene Ontology annotations
Description: Catalysis of the reaction: adenosine + H2O = inosine + NH4+.
Identifier: GO:0004000
Synonyms: adenosine deaminase reaction
Parent terms: is a hydrolase activity, acting on carbon-nitrogen (but not peptide) bonds, in cyclic amidines; is a deaminase activity
Child terms with annotated genes: tRNA-specific adenosine deaminase activity (1)
Aspect: molecular function
Evidence codes: IBA biological aspect of ancestor; IDA direct assay; IEA electronic annotation

Genes annotated directly (4):
- ANIA_04093 (tRNA-specific adenosine deaminase): enables, IEA
- ANIA_05492 (putative CECR1 family adenosine deaminase): enables, IEA
- ANIA_02494 (uncharacterized protein): enables, IBA; IEA
- ANIA_00662 (putative adenosine deaminase): enables, IBA

Shown not to apply (1):
- aah1 (adenine deaminase nadA): enables, IDA PMID:14643670
